Organism: Homo sapiens
Source: ChEA3 tissue library, liver
Content: genes co-expressed with the factor in samples of this tissue

Co-expressed genes (300):
SCAND1, AURKAIP1, NDUFS8, YIF1A, MRPL12, MRPL55, MRPL38, PEX16, CLPP, TMUB1, FAM174C, ECI1, FAM3A, DGCR6L, NDUFB7, SIVA1, ABHD14A, MRPL2, NDUFA11, ALKBH7, DNPH1, REX1BD, NDUFS6, CISD3, ATP5F1D,
LAGE3, NAPRT, BLOC1S1, SELENOH, EXOSC4, NDUFB10, MZT2B, WDR18, ANTKMT, MRPL41, KRTCAP2, MRPS26, TRAPPC5, MRPS18A, TIMM10, MRPL57, POLR2F, PTRH1, ANKRD39, FAU, ZNF428, TXN2, GADD45GIP1, TSR3, POLR2J,
PYCR3, ACOT8, NAA38, RPP21, ZMAT5, MRPL4, MRPS24, MZT2A, FBXL15, MRPS34, PIN1, NUBP2, MICOS13, C1orf35, COX6A1, CHCHD5, SURF2, POP7, MRPS11, SDHAF1, NME3, SAC3D1, BOLA1, MOSPD3, COMMD5,
COX5B, EEFSEC, UQCC3, POLR2I, ABHD8, PMVK, DUSP23, ANAPC11, POLR2L, TMEM161A, TMEM223, OXLD1, MCRIP2, CUTA, NDUFA3, CYB561D2, JTB, USE1, C19orf53, THEM6, GPX4, RNASEH2C, ELOB, PFDN2, RPP25L,
ZFPL1, MACROD1, BAD, TIMM13, FPGS, ZNF771, CPTP, MRPL34, POLR2E, SSNA1, SEC61B, COX8A, COMTD1, PAXX, MPG, ZNHIT2, SCO2, CDK2AP2, NMRAL1, OCEL1, CCDC107, HSD17B10, DDRGK1, MCAT, TRAPPC6A,
PSMG4, ALG3, RHBDD3, TRMT2A, CHMP2A, FKBP2, PAM16, MED29, SLX1A, COA4, LIME1, TRMT61A, CNPY2, DPM3, C1orf53, YDJC, SHARPIN, TUSC2, GALK1, NDUFAF8, LSM7, TMEM160, NUDT22, MRPL43, CCDC124,
MRPL20, ECE2, PTGES2, METTL26, CAMK1, SLC39A3, IMP4, DDT, NT5C, CYC1, RBM42, UBL7, EMC6, RPS19BP1, TMEM134, PSMC3, ISOC2, SLC25A10, B3GAT3, TIMM8B, NUDT8, BRAT1, ARL6IP4, PSMB3, SNRPF,
EDF1, ERI3, ZFAND2B, ENDOG, COA3, TRABD, SDR39U1, HINT2, NDUFA7, PRADC1, CHST13, ATP5MC1, CDPF1, VPS28, DOHH, PPP1R16A, MRPL14, DNAJC4, IDH3G, NR1H2, MRM1, STRA13, ADCK5, NCBP2AS2, BACC1,
NINJ1, MRPL11, STX10, MIF, ECSIT, NDUFA13, PTRHD1, GCHFR, NDUFA2, ATP5MC2, FUOM, PUF60, UQCR11, IDH3B, KLHDC3, SPR, ZNF524, MRPL40, EIF4EBP3, BANF1, HDDC3, FBXW5, BID, MALSU1, MLST8,
TMEM53, SLC33A2, BCKDK, NDUFS3, HSPBP1, SMUG1, DNAJC30, LSM10, TRPT1, ZDHHC12, ALG12, MED19, PEX39, ROMO1, PQBP1, GPAA1, NDUFAB1, R3HCC1, CHLSN, TRIR, MVB12A, FDX2, PGLS, SF3B5, NOSIP,
MRPL24, C8orf82, MEA1, GUK1, HGH1, SLIRP, NAXE, AIP, NOC4L, TMEM205, SURF1, UCK1, SIGMAR1, TMEM175, COX14, GSDMD, SGF29, HAX1, TBL3, COMMD4, NDUFB4, PDCD5, COPS6, MSRB2, NAA80,
DUS3L, THOP1, PRAP1, HIGD2A, COX17, CINP, LAMTOR4, AIMP2, RARRES2, DNAJC17, ABT1, ANKRD16, UQCRQ, SPSB3, JAGN1, MED30, NHP2, SCAMP3, MAF1, C15orf61, MTG2, HSD17B8, POLD4, MTG1, METTL23

Transcription factor: THAP7 (THAP domain containing 7)
